# Wnt signaling pathway (GO:0016055)

Organism: Caenorhabditis elegans
Source: WormEnrichr library Coexpression Predicted GO Biological Process 2018
Set type: genes predicted for the term from their co-expression with genes already linked to it

Genes (200):
aat-3, afd-1, ags-3, ajm-1, alg-1, apb-1, apl-1, aqp-2, asd-2, ast-1, atf-2, atg-2, atgp-1, B0198.3, bet-1, C17H11.6, C56G2.4, cam-1, casc-3, cbp-1, ccep-290, cdc-25.2, cdh-3, cdh-4, ced-11,
ceh-20, ceh-22, ceh-27, ceh-32, ceh-34, ceh-36, ceh-37, ceh-48, ceh-6, cfz-2, chd-3, che-2, cki-1, clec-78, cls-3, cnt-2, coh-1, col-121, col-76, crb-1, cst-1, cwn-1, cwn-2, daf-1, daf-19,
daf-3, dct-1, ddr-1, dep-1, dgn-1, dlg-1, dma-1, dpy-14, dpy-17, dpy-22, dpy-27, dsh-1, dys-1, ebax-1, efn-2, efn-4, egl-27, egl-30, egl-46, elt-1, elt-6, epc-1, epg-7, ergi-1, exc-4,
eya-1, F14B4.1, F47G4.4, fmi-1, frm-2, ftt-2, gap-2, gei-4, gldi-4, gldi-7, goa-1, grdn-1, ham-2, hbl-1, hch-1, hlb-1, hmp-1, hmr-1, hst-3.2, ina-1, jac-1, jmjd-3.1, kal-1, klp-20, ldb-1,
let-19, let-418, let-526, lgl-1, lim-7, lin-10, lin-17, lin-59, lin-66, lit-1, lrch-1, mab-20, madd-2, magi-1, marc-4, mbk-2, mec-8, mel-11, mig-10, mig-13, mig-15, mig-2, mks-3, mls-2, mps-2,
myrf-2, nab-1, nhr-25, nsy-1, nsy-4, pac-1, pbrm-1, pha-4, pkn-1, plr-1, plx-2, pptr-1, pqn-80, pros-1, ptp-3, ptrn-1, R09E10.5, rabr-1, rgl-1, rgs-1, rhgf-2, rho-1, rpm-1, rrc-1, sax-3,
sdn-1, set-16, sfrp-1, shn-1, sma-1, sma-9, smp-1, snf-1, snx-27, sor-1, sox-2, spat-3, spc-1, src-1, sup-12, sup-26, sup-37, syd-2, syg-1, syg-2, sym-2, tbx-2, ten-1, tlp-1, toca-1,
tol-1, tsp-21, ttx-1, twf-2, twk-11, unc-115, unc-129, unc-130, unc-3, unc-44, unc-5, unc-6, unc-70, unc-73, unc-83, unc-84, vab-1, vab-23, vab-3, vav-1, W03F9.4, Y67D8C.9, zag-1, zfp-1, zoo-1
